Gene set: cysteine biosynthetic process (GO:0019344)
Species: Caenorhabditis elegans
Database: WormEnrichr library GO Biological Process 2018
Set type: genes annotated to a Gene Ontology biological process

Genes (9):
cbs-2, cysl-2, cysl-4, cbs-1, cth-1, cysl-1, cth-2, cysl-3, cbl-1
